Organism: Mus musculus
Source: miEAA, GO Annotations indirect mature

microRNAs (42):
- mmu-miR-106a-5p
- mmu-miR-106b-5p
- mmu-miR-1192
- mmu-miR-129-5p
- mmu-miR-130a-3p
- mmu-miR-130b-3p
- mmu-miR-132-3p
- mmu-miR-136-5p
- mmu-miR-155-5p
- mmu-miR-17-5p
- mmu-miR-188-5p
- mmu-miR-19a-3p
- mmu-miR-19b-3p
- mmu-miR-204-5p
- mmu-miR-20a-5p
- mmu-miR-20b-5p
- mmu-miR-211-5p
- mmu-miR-24-3p
- mmu-miR-26a-5p
- mmu-miR-291b-3p
- mmu-miR-301a-3p
- mmu-miR-301b-3p
- mmu-miR-3065-5p
- mmu-miR-3097-5p
- mmu-miR-3110-5p
- mmu-miR-329-3p
- mmu-miR-340-5p
- mmu-miR-342-3p
- mmu-miR-34b-5p
- mmu-miR-362-3p
- mmu-miR-425-5p
- mmu-miR-466d-5p
- mmu-miR-466f-3p
- mmu-miR-466i-3p
- mmu-miR-466i-5p
- mmu-miR-466k
- mmu-miR-466l-5p
- mmu-miR-495-3p
- mmu-miR-5125
- mmu-miR-721
- mmu-miR-7b-5p
- mmu-miR-93-5p

microRNA set: histone demethylase activity (GO:0032452)
